Organism: Macaca mulatta
Source: Gene Ontology annotations
Aspect: biological process
Further genes annotated only to more specific terms: 3187
Evidence codes: IBA biological aspect of ancestor; IEA electronic annotation

Genes annotated directly (1):
- COMT (catechol-O-methyltransferase): involved in, IBA; IEA

Genes annotated directly: involved in, IEA (32):
ACVR2A ACVR2B AP3D1 BMP6 BMP7 BMP8B CHRDL1 CHRDL2 CUL4A IL6R JAG2 LOC100424957 LOC718677 NSRP1 PNLDC1 PPARGC1A RARRES2 RB1 SLC12A5 SMAD1 SMAD2 SMAD3 SMAD5 SMAD9 SOCS1
SOX10 SOX21 TLE6 USP9X USP9Y VAMP7 ZNF585B

Genes annotated directly: involved in, IBA (11):
- FIGLA (folliculogenesis specific bHLH transcription factor)
- LRTOMT (leucine rich transmembrane and O-methyltransferase domain containing)
- MKKS (MKKS centrosomal shuttling protein)
- PTF1A (pancreas associated transcription factor 1a)
- SCX (scleraxis bHLH transcription factor)
- SLC7A6OS (solute carrier family 7 member 6 opposite strand)
- TCF15 (transcription factor 15)
- TCF21 (transcription factor 21)
- TCF23 (transcription factor 23)
- TCF24 (transcription factor 24)
- TWIST2 (twist family bHLH transcription factor 2)

GO term: developmental process
A biological process whose specific outcome is the progression of an integrated living unit: an anatomical structure (which may be a subcellular structure, cell, tissue, or organ), or organism over time from an initial condition to a later condition.
Identifier: GO:0032502
Parent terms: is a biological_process
Child terms with annotated genes: developmental process involved in reproduction (429); anatomical structure morphogenesis (1127); developmental maturation (125); developmental induction (11); dedifferentiation (3); anatomical structure arrangement (8); developmental growth (114); anatomical structure formation involved in morphogenesis (447); anatomical structure development (2944); cellular developmental process (2001); anatomical structure regression (6); maintenance of cell number (35)
